Curated Gene Ontology annotations of one organism
Evidence codes: ISS sequence or structural similarity

mitochondrial inner membrane (cellular component, GO:0005743)
- MT-CYB (Cytochrome b): located in, ISS

Organism: Parahyaena brunnea
